# M13.31

Organism: Homo sapiens
Source: BloodGen3 blood transcription modules
Method: co-expression across 16 blood transcriptome conditions

Genes (25):
CNN2 CCM2 WDR1 GTF2IP1 PLEKHB2 ATG4B LOC648024 TSC22D3 PGAM1 EIF4G2 LOC653994 DYRK1A CD68 VRK3 ACTG1 LOC399942 LOC647195 FBXO7 RASSF5 HM13 CXCR4 SLC39A3 LOC643446 ANXA2 PSMC4

Module aggregate: A25
